Organism: Homo sapiens
Source: miEAA, GO Annotations indirect mature (part 1 of 2)

microRNAs (1843):
hsa-miR-365b-3p hsa-miR-4446-3p hsa-miR-3659 hsa-miR-4695-5p hsa-miR-1233-5p hsa-miR-4698 hsa-miR-448 hsa-miR-6764-3p hsa-miR-211-5p hsa-miR-433-3p hsa-miR-3667-3p hsa-miR-133a-5p hsa-miR-4714-3p hsa-miR-767-5p hsa-miR-33a-3p hsa-miR-557 hsa-miR-8082 hsa-miR-8068 hsa-miR-514b-5p hsa-miR-3197 hsa-miR-4724-3p hsa-miR-124-5p hsa-miR-642a-3p hsa-miR-6848-5p hsa-miR-223-3p
hsa-miR-1293 hsa-miR-526b-5p hsa-miR-4742-5p hsa-miR-6850-3p hsa-miR-520b-3p hsa-miR-224-5p hsa-miR-1266-3p hsa-miR-6085 hsa-miR-29a-5p hsa-miR-5692a hsa-miR-548ar-3p hsa-miR-1910-3p hsa-miR-1470 hsa-miR-7854-3p hsa-miR-548b-5p hsa-miR-4781-3p hsa-miR-6775-5p hsa-miR-5583-3p hsa-miR-1-5p hsa-miR-186-5p hsa-miR-6752-5p hsa-miR-4768-3p hsa-miR-4739 hsa-miR-4524b-5p hsa-miR-450a-1-3p
hsa-miR-4672 hsa-miR-5001-3p hsa-miR-922 hsa-miR-4753-3p hsa-miR-30e-3p hsa-miR-4277 hsa-miR-649 hsa-miR-1912-3p hsa-miR-365b-5p hsa-miR-1225-3p hsa-miR-3133 hsa-miR-6791-3p hsa-miR-4789-5p hsa-miR-3117-5p hsa-miR-338-5p hsa-miR-4464 hsa-miR-6826-3p hsa-miR-4421 hsa-miR-607 hsa-miR-505-5p hsa-miR-6887-3p hsa-miR-101-3p hsa-miR-6740-3p hsa-miR-548n hsa-miR-559
hsa-miR-3145-5p hsa-miR-135b-5p hsa-miR-3127-5p hsa-miR-30a-3p hsa-miR-520e-3p hsa-miR-485-5p hsa-miR-151a-3p hsa-miR-122-5p hsa-miR-6830-5p hsa-miR-4758-5p hsa-miR-7154-5p hsa-miR-6811-3p hsa-miR-6760-3p hsa-miR-548f-3p hsa-miR-4663 hsa-miR-370-3p hsa-miR-6126 hsa-miR-4756-5p hsa-miR-552-5p hsa-miR-3922-5p hsa-miR-4472 hsa-miR-548ac hsa-miR-6840-3p hsa-miR-744-5p hsa-miR-4640-5p
hsa-miR-297 hsa-miR-3927-3p hsa-miR-181a-2-3p hsa-miR-6501-3p hsa-miR-187-3p hsa-miR-105-5p hsa-miR-1302 hsa-miR-764 hsa-miR-205-3p hsa-miR-7152-3p hsa-miR-627-3p hsa-miR-885-5p hsa-miR-512-5p hsa-miR-455-3p hsa-miR-218-5p hsa-miR-4705 hsa-miR-8085 hsa-miR-323a-5p hsa-miR-7110-5p hsa-miR-4479 hsa-miR-23c hsa-miR-498-5p hsa-miR-2467-5p hsa-miR-3178 hsa-miR-1295b-5p
hsa-miR-4724-5p hsa-miR-1296-3p hsa-miR-4258 hsa-miR-5189-3p hsa-miR-4743-3p hsa-miR-136-3p hsa-miR-6883-3p hsa-miR-302f hsa-miR-548x-5p hsa-miR-520g-3p hsa-miR-7154-3p hsa-miR-513b-3p hsa-miR-550b-3p hsa-miR-4694-3p hsa-miR-372-5p hsa-miR-6508-5p hsa-miR-4446-5p hsa-miR-4271 hsa-miR-769-5p hsa-miR-616-3p hsa-miR-4772-5p hsa-miR-5590-5p hsa-miR-1279 hsa-miR-331-5p hsa-miR-6728-5p
hsa-miR-26a-5p hsa-miR-8054 hsa-miR-1304-5p hsa-miR-550a-5p hsa-miR-29b-1-5p hsa-miR-34b-3p hsa-miR-6783-5p hsa-miR-3677-5p hsa-miR-377-5p hsa-miR-6742-3p hsa-miR-3679-3p hsa-miR-4282 hsa-miR-629-5p hsa-let-7a-5p hsa-miR-425-5p hsa-let-7c-3p hsa-miR-19a-3p hsa-miR-6827-5p hsa-miR-3180-3p hsa-miR-5089-5p hsa-miR-3714 hsa-miR-3672 hsa-miR-5699-3p hsa-miR-125a-5p hsa-miR-3135b
hsa-miR-10b-3p hsa-miR-6504-3p hsa-miR-6750-5p hsa-miR-4742-3p hsa-miR-6736-3p hsa-miR-3934-5p hsa-miR-3923 hsa-miR-128-2-5p hsa-miR-3620-5p hsa-miR-302a-5p hsa-miR-6768-5p hsa-miR-141-5p hsa-miR-6729-5p hsa-miR-6737-5p hsa-miR-383-3p hsa-miR-3941 hsa-miR-6885-3p hsa-miR-655-3p hsa-miR-4769-3p hsa-miR-23b-5p hsa-miR-371b-5p hsa-miR-378a-5p hsa-miR-1178-3p hsa-miR-3691-5p hsa-miR-548ap-5p
hsa-miR-200c-3p hsa-miR-4505 hsa-miR-499b-5p hsa-miR-6782-5p hsa-miR-8077 hsa-miR-548a-3p hsa-miR-224-3p hsa-miR-6727-3p hsa-miR-330-5p hsa-miR-196b-5p hsa-miR-4772-3p hsa-miR-4310 hsa-miR-3908 hsa-miR-637 hsa-miR-3612 hsa-miR-6134 hsa-miR-4474-5p hsa-miR-3150b-3p hsa-miR-6499-3p hsa-miR-6722-3p hsa-miR-1914-3p hsa-miR-4494 hsa-miR-138-5p hsa-miR-32-3p hsa-miR-3165
hsa-miR-671-5p hsa-miR-548ap-3p hsa-miR-28-5p hsa-miR-548aw hsa-miR-8073 hsa-miR-30c-2-3p hsa-miR-6747-5p hsa-miR-3157-5p hsa-miR-4255 hsa-miR-3188 hsa-miR-302d-3p hsa-miR-7852-3p hsa-miR-369-3p hsa-miR-1260b hsa-miR-5703 hsa-miR-16-2-3p hsa-miR-6790-5p hsa-miR-3199 hsa-miR-6829-5p hsa-miR-7844-5p hsa-miR-128-3p hsa-miR-221-3p hsa-miR-515-5p hsa-miR-5589-3p hsa-miR-185-5p
hsa-miR-4768-5p hsa-miR-3613-3p hsa-miR-6769a-5p hsa-miR-375-3p hsa-miR-6843-3p hsa-miR-10a-5p hsa-miR-3148 hsa-miR-3158-5p hsa-miR-6835-3p hsa-miR-302a-3p hsa-miR-1284 hsa-miR-1283 hsa-miR-6881-3p hsa-miR-6072 hsa-miR-3134 hsa-miR-532-5p hsa-miR-3151-5p hsa-miR-324-5p hsa-miR-4710 hsa-miR-6130 hsa-miR-3163 hsa-miR-519a-3p hsa-miR-4304 hsa-miR-4801 hsa-miR-6766-5p
hsa-miR-519b-3p hsa-miR-921 hsa-miR-1323 hsa-miR-2278 hsa-miR-6511a-5p hsa-miR-875-3p hsa-miR-1226-5p hsa-let-7a-2-3p hsa-miR-4791 hsa-miR-5087 hsa-miR-6792-5p hsa-miR-4691-5p hsa-miR-6848-3p hsa-miR-1237-3p hsa-miR-1244 hsa-miR-6127 hsa-miR-223-5p hsa-miR-8055 hsa-miR-618 hsa-miR-4707-3p hsa-miR-21-3p hsa-miR-1237-5p hsa-miR-372-3p hsa-miR-4797-5p hsa-miR-3171
hsa-miR-4652-5p hsa-miR-3925-5p hsa-miR-499b-3p hsa-miR-338-3p hsa-miR-1224-3p hsa-miR-6882-3p hsa-miR-4254 hsa-miR-1260a hsa-miR-7703 hsa-miR-4308 hsa-miR-6751-3p hsa-miR-3176 hsa-miR-4473 hsa-miR-17-5p hsa-miR-650 hsa-miR-6865-5p hsa-miR-29c-3p hsa-miR-380-3p hsa-miR-3691-3p hsa-miR-636 hsa-miR-1268b hsa-miR-6806-5p hsa-miR-1278 hsa-miR-4735-5p hsa-miR-6507-5p
hsa-miR-6873-5p hsa-miR-892c-3p hsa-miR-27a-3p hsa-miR-6511b-5p hsa-miR-197-5p hsa-miR-4667-5p hsa-miR-208a-5p hsa-miR-519c-3p hsa-miR-3124-3p hsa-miR-376b-3p hsa-miR-6817-3p hsa-miR-142-3p hsa-miR-5192 hsa-miR-4487 hsa-miR-5090 hsa-miR-3160-5p hsa-miR-3911 hsa-miR-1236-3p hsa-miR-545-5p hsa-miR-548bb-5p hsa-miR-876-5p hsa-miR-548ae-5p hsa-miR-514a-5p hsa-miR-5582-3p hsa-miR-7849-3p
hsa-miR-4796-3p hsa-miR-4650-5p hsa-miR-378c hsa-miR-6513-3p hsa-miR-606 hsa-miR-3924 hsa-miR-545-3p hsa-miR-501-3p hsa-miR-6788-5p hsa-miR-6873-3p hsa-miR-301a-5p hsa-miR-378d hsa-miR-514a-3p hsa-miR-520h hsa-miR-490-3p hsa-miR-3167 hsa-miR-548ay-5p hsa-miR-4269 hsa-miR-3191-5p hsa-miR-548au-5p hsa-miR-6875-3p hsa-miR-6889-5p hsa-miR-4428 hsa-miR-4498 hsa-miR-6865-3p
hsa-miR-199b-3p hsa-miR-564 hsa-miR-548g-5p hsa-miR-6824-3p hsa-miR-497-5p hsa-miR-548m hsa-miR-644a hsa-miR-6800-3p hsa-miR-4725-5p hsa-miR-4755-5p hsa-miR-4683 hsa-miR-8065 hsa-miR-4433b-5p hsa-miR-552-3p hsa-miR-4525 hsa-miR-4690-5p hsa-miR-3611 hsa-miR-425-3p hsa-miR-4530 hsa-miR-765 hsa-miR-3713 hsa-miR-342-3p hsa-miR-4645-3p hsa-miR-656-3p hsa-miR-93-5p
hsa-miR-519d-3p hsa-miR-143-5p hsa-miR-3182 hsa-miR-6779-3p hsa-miR-2115-5p hsa-let-7a-3p hsa-miR-6879-5p hsa-miR-6772-3p hsa-miR-302c-5p hsa-miR-6722-5p hsa-miR-6829-3p hsa-miR-29b-2-5p hsa-miR-6882-5p hsa-miR-626 hsa-miR-1972 hsa-miR-4671-3p hsa-miR-3174 hsa-miR-1277-5p hsa-miR-4522 hsa-miR-2861 hsa-miR-670-3p hsa-miR-555 hsa-miR-1228-5p hsa-miR-5001-5p hsa-let-7g-5p
hsa-miR-4745-5p hsa-miR-4529-3p hsa-miR-4433b-3p hsa-miR-6506-5p hsa-miR-4711-3p hsa-miR-145-5p hsa-miR-454-5p hsa-miR-4478 hsa-miR-6732-5p hsa-miR-3200-5p hsa-miR-6787-3p hsa-miR-548p hsa-miR-1255b-5p hsa-miR-449c-5p hsa-miR-22-5p hsa-miR-526b-3p hsa-let-7g-3p hsa-miR-9-3p hsa-miR-1286 hsa-miR-6849-5p hsa-miR-2277-3p hsa-miR-6758-5p hsa-miR-1915-3p hsa-miR-4275 hsa-miR-6757-5p
hsa-miR-623 hsa-miR-4316 hsa-miR-4778-3p hsa-miR-328-5p hsa-miR-15b-5p hsa-miR-3913-3p hsa-miR-573 hsa-miR-7159-3p hsa-miR-4437 hsa-miR-361-3p hsa-miR-6807-5p hsa-miR-132-3p hsa-miR-365a-5p hsa-miR-4470 hsa-miR-548au-3p hsa-miR-199b-5p hsa-miR-5698 hsa-miR-548am-5p hsa-miR-1208 hsa-miR-3685 hsa-miR-3180-5p hsa-miR-3123 hsa-miR-98-3p hsa-miR-499a-3p hsa-miR-6834-5p
hsa-miR-6739-5p hsa-miR-6813-5p hsa-miR-424-5p hsa-miR-7109-3p hsa-miR-3150a-3p hsa-miR-4763-5p hsa-miR-4758-3p hsa-miR-188-5p hsa-miR-7156-5p hsa-miR-143-3p hsa-miR-4733-3p hsa-miR-197-3p hsa-miR-936 hsa-miR-99a-5p hsa-miR-1178-5p hsa-miR-4537 hsa-miR-5571-5p hsa-miR-6780a-5p hsa-miR-4493 hsa-miR-4776-3p hsa-miR-6842-5p hsa-miR-495-3p hsa-miR-4444 hsa-miR-1287-5p hsa-miR-6877-5p
hsa-miR-4733-5p hsa-miR-6849-3p hsa-miR-22-3p hsa-miR-6846-3p hsa-miR-548c-5p hsa-miR-7110-3p hsa-miR-124-3p hsa-miR-7161-3p hsa-miR-183-5p hsa-miR-4757-5p hsa-miR-944 hsa-miR-7155-5p hsa-miR-548h-5p hsa-miR-4483 hsa-miR-513c-3p hsa-miR-30c-1-3p hsa-miR-548c-3p hsa-miR-378i hsa-miR-324-3p hsa-miR-548a-5p hsa-miR-3913-5p hsa-miR-4325 hsa-miR-6735-5p hsa-miR-548t-5p hsa-miR-5011-5p
hsa-miR-1294 hsa-miR-3978 hsa-miR-4795-3p hsa-miR-125a-3p hsa-miR-1229-5p hsa-miR-3159 hsa-miR-6860 hsa-miR-6877-3p hsa-miR-589-5p hsa-miR-378j hsa-miR-16-1-3p hsa-miR-488-5p hsa-miR-4722-5p hsa-miR-200b-3p hsa-miR-7109-5p hsa-miR-96-5p hsa-miR-342-5p hsa-miR-6844 hsa-miR-95-3p hsa-miR-2276-3p hsa-miR-452-3p hsa-miR-193b-5p hsa-miR-30b-3p hsa-miR-5583-5p hsa-miR-5571-3p
hsa-miR-3152-5p hsa-miR-642b-3p hsa-miR-584-5p hsa-miR-548j-5p hsa-miR-6820-3p hsa-miR-4639-3p hsa-miR-548z hsa-miR-3972 hsa-miR-542-5p hsa-miR-7853-5p hsa-miR-24-2-5p hsa-miR-583 hsa-miR-3183 hsa-miR-6830-3p hsa-miR-6872-3p hsa-miR-95-5p hsa-miR-4649-5p hsa-miR-4418 hsa-miR-27b-5p hsa-miR-205-5p hsa-miR-5093 hsa-miR-6876-3p hsa-miR-4312 hsa-miR-6767-3p hsa-miR-200a-3p
hsa-miR-627-5p hsa-miR-4779 hsa-miR-6513-5p hsa-miR-2682-3p hsa-miR-23b-3p hsa-miR-483-5p hsa-miR-3606-5p hsa-miR-6758-3p hsa-miR-4632-5p hsa-miR-510-3p hsa-miR-509-5p hsa-miR-106a-5p hsa-miR-9-5p hsa-miR-1827 hsa-miR-3973 hsa-miR-527 hsa-miR-1193 hsa-miR-219a-1-3p hsa-miR-3925-3p hsa-miR-130b-5p hsa-miR-6770-5p hsa-miR-6813-3p hsa-miR-652-3p hsa-miR-6868-3p hsa-miR-3116
hsa-miR-379-3p hsa-miR-548ah-3p hsa-miR-3926 hsa-miR-181a-5p hsa-miR-4295 hsa-miR-6749-3p hsa-miR-548aa hsa-miR-3126-5p hsa-miR-1236-5p hsa-miR-363-5p hsa-miR-4666a-3p hsa-miR-4685-3p hsa-miR-483-3p hsa-miR-3919 hsa-miR-3678-3p hsa-miR-7843-3p hsa-miR-3191-3p hsa-miR-3928-5p hsa-miR-181b-2-3p hsa-miR-4294 hsa-miR-577 hsa-miR-942-3p hsa-miR-34c-5p hsa-miR-3651 hsa-miR-2113
hsa-miR-151a-5p hsa-miR-5692b hsa-miR-4480 hsa-miR-3674 hsa-miR-4713-5p hsa-miR-27b-3p hsa-miR-374a-5p hsa-miR-301a-3p hsa-miR-524-5p hsa-miR-3929 hsa-miR-10b-5p hsa-miR-1910-5p hsa-miR-5009-5p hsa-miR-6867-3p hsa-miR-939-5p hsa-miR-3944-5p hsa-miR-144-3p hsa-miR-4727-5p hsa-miR-505-3p hsa-miR-2115-3p hsa-miR-4252 hsa-miR-6888-3p hsa-miR-4441 hsa-miR-937-5p hsa-miR-605-3p
hsa-miR-6800-5p hsa-miR-127-5p hsa-miR-509-3p hsa-miR-3074-5p hsa-miR-4486 hsa-miR-103a-2-5p hsa-miR-5585-5p hsa-miR-5697 hsa-miR-4755-3p hsa-miR-1261 hsa-miR-1257 hsa-miR-23a-3p hsa-miR-4451 hsa-miR-3666 hsa-miR-212-5p hsa-miR-3942-3p hsa-miR-3184-5p hsa-miR-320e hsa-miR-3938 hsa-miR-6516-5p hsa-miR-548at-3p hsa-miR-211-3p hsa-miR-5586-3p hsa-miR-5695 hsa-miR-7-2-3p
hsa-miR-6079 hsa-miR-30a-5p hsa-miR-3609 hsa-miR-759 hsa-miR-6808-5p hsa-miR-6833-3p hsa-miR-5696 hsa-miR-4799-5p hsa-miR-4526 hsa-miR-6729-3p hsa-miR-885-3p hsa-miR-6765-3p hsa-let-7i-5p hsa-miR-221-5p hsa-miR-570-3p hsa-miR-203a-3p hsa-miR-148a-5p hsa-miR-874-3p hsa-miR-1908-5p hsa-miR-6754-5p hsa-miR-134-5p hsa-miR-6831-5p hsa-miR-3190-5p hsa-miR-522-3p hsa-miR-548as-5p
hsa-miR-6769b-3p hsa-miR-204-3p hsa-miR-21-5p hsa-miR-676-5p hsa-miR-6889-3p hsa-miR-1246 hsa-miR-4659a-3p hsa-miR-339-5p hsa-miR-1183 hsa-miR-508-3p hsa-miR-548as-3p hsa-miR-6796-5p hsa-miR-4516 hsa-miR-4524b-3p hsa-miR-6822-5p hsa-miR-892c-5p hsa-let-7e-5p hsa-miR-891a-3p hsa-miR-3680-3p hsa-miR-501-5p hsa-miR-541-3p hsa-miR-26b-5p hsa-miR-3927-5p hsa-miR-513c-5p hsa-miR-5197-3p
hsa-miR-7150 hsa-miR-187-5p hsa-miR-222-5p hsa-miR-622 hsa-miR-4287 hsa-miR-1272 hsa-miR-548az-3p hsa-miR-4463 hsa-miR-3692-3p hsa-miR-3688-5p hsa-miR-4443 hsa-miR-381-3p hsa-miR-548x-3p hsa-miR-337-3p hsa-miR-4728-5p hsa-miR-532-3p hsa-miR-1324 hsa-miR-877-5p hsa-miR-1266-5p hsa-miR-6885-5p hsa-miR-494-3p hsa-miR-19a-5p hsa-miR-4766-3p hsa-miR-4722-3p hsa-miR-4422
hsa-let-7d-5p hsa-miR-3665 hsa-miR-556-5p hsa-miR-660-3p hsa-miR-345-3p hsa-miR-615-5p hsa-miR-520a-5p hsa-miR-1915-5p hsa-miR-3688-3p hsa-miR-891a-5p hsa-miR-3689a-3p hsa-miR-4496 hsa-miR-2110 hsa-miR-214-5p hsa-miR-141-3p hsa-miR-8067 hsa-miR-33a-5p hsa-miR-4668-5p hsa-miR-6786-3p hsa-miR-6781-3p hsa-miR-450b-3p hsa-miR-6795-5p hsa-miR-6789-3p hsa-miR-6810-5p hsa-miR-33b-5p
hsa-miR-146a-5p hsa-miR-6500-3p hsa-miR-1252-3p hsa-miR-6870-5p hsa-miR-328-3p hsa-miR-1262 hsa-miR-18a-3p hsa-miR-4534 hsa-miR-185-3p hsa-miR-4423-5p hsa-miR-3192-3p hsa-miR-4771 hsa-miR-550b-2-5p hsa-miR-4508 hsa-miR-6755-5p hsa-miR-4760-3p hsa-miR-675-3p hsa-miR-1247-5p hsa-miR-493-3p hsa-miR-125b-5p hsa-miR-6862-5p hsa-miR-769-3p hsa-miR-1289 hsa-miR-6879-3p hsa-miR-616-5p
hsa-miR-4693-3p hsa-miR-4482-5p hsa-miR-924 hsa-miR-1238-3p hsa-miR-6836-3p hsa-miR-640 hsa-miR-31-5p hsa-miR-6876-5p hsa-miR-4328 hsa-miR-100-3p hsa-miR-539-5p hsa-miR-6734-5p hsa-miR-8063 hsa-miR-148a-3p hsa-miR-4719 hsa-miR-4272 hsa-miR-4673 hsa-miR-6805-3p hsa-miR-6073 hsa-miR-625-3p hsa-miR-222-3p hsa-miR-6818-5p hsa-miR-509-3-5p hsa-miR-18b-3p hsa-miR-4311
hsa-miR-887-5p hsa-miR-664a-3p hsa-miR-3606-3p hsa-miR-6074 hsa-miR-5683 hsa-miR-7160-5p hsa-miR-5682 hsa-miR-2392 hsa-miR-5694 hsa-miR-3185 hsa-miR-6821-5p hsa-miR-7515 hsa-miR-6812-3p hsa-miR-6720-5p hsa-miR-7156-3p hsa-miR-4664-5p hsa-miR-711 hsa-miR-126-5p hsa-miR-5003-3p hsa-miR-215-3p hsa-miR-92b-3p hsa-miR-548ar-5p hsa-miR-3664-3p hsa-miR-3154 hsa-miR-548ae-3p
hsa-miR-212-3p hsa-miR-2052 hsa-miR-4731-3p hsa-miR-511-3p hsa-miR-512-3p hsa-miR-4633-3p hsa-miR-6875-5p hsa-miR-135a-5p hsa-miR-4659b-3p hsa-miR-6803-5p hsa-miR-503-3p hsa-miR-1245b-5p hsa-miR-4279 hsa-miR-4661-5p hsa-miR-4701-3p hsa-miR-1913 hsa-miR-3142 hsa-miR-29a-3p hsa-miR-6773-3p hsa-miR-3975 hsa-miR-323a-3p hsa-miR-3129-5p hsa-miR-4314 hsa-miR-98-5p hsa-miR-580-5p
hsa-miR-6796-3p hsa-miR-2355-5p hsa-miR-1268a hsa-miR-1307-3p hsa-miR-6784-3p hsa-miR-4732-5p hsa-miR-548az-5p hsa-miR-149-3p hsa-miR-6756-5p hsa-miR-1180-3p hsa-miR-3187-5p hsa-miR-4667-3p hsa-miR-4274 hsa-miR-548ao-5p hsa-miR-8056 hsa-miR-6852-5p hsa-miR-367-3p hsa-miR-6890-5p hsa-miR-6785-5p hsa-miR-4707-5p hsa-miR-632 hsa-miR-519e-5p hsa-miR-4434 hsa-miR-6822-3p hsa-miR-4763-3p
hsa-miR-489-3p hsa-miR-548b-3p hsa-miR-6726-5p hsa-miR-374c-5p hsa-miR-6821-3p hsa-miR-562 hsa-miR-130b-3p hsa-miR-4716-3p hsa-miR-628-3p hsa-miR-195-3p hsa-miR-581 hsa-miR-1182 hsa-miR-624-5p hsa-miR-4301 hsa-miR-6888-5p hsa-miR-6780b-5p hsa-miR-153-3p hsa-miR-1911-3p hsa-miR-2355-3p hsa-miR-431-5p hsa-miR-149-5p hsa-miR-6748-5p hsa-miR-3650 hsa-miR-548ax hsa-miR-6738-3p

microRNA set: signaling receptor binding (GO:0005102)
